Gene set: FAS3
Species: Saccharomyces cerevisiae
Database: Enrichr library PPI Hub Proteins
Set type: proteins that physically interact with the named protein or belong to its complex
Resource: http://amp.pharm.mssm.edu/X2K

Genes (152):
SEC27, SKS1, PRE6, CMK1, ARC40, VID27, SSE1, CLN2, MTR10, FKS1, ILV5, NSL1, CCT2, CPA1, AAP1, ARB1, CRM1, BCH2, RPN9, ARO3, ACS2, C901, YHB1, TEF4, RNR1,
MRPL22, TEF1, SAP185, RPB2, RPS24A, DIG1, GEA2, FAS1, BEM2, CDC25, GCN20, NOG2, SCJ1, ARC19, FUR1, GFA1, POR1, ARC35, VAS1, SEC53, YKU80, HSP60, SSB1, GCN1, RPL36B,
RPT3, SAM2, DMC1, SSK2, SAM1, DPS1, SAP190, DED81, HRK1, ARP3, MRPL3, RPN10, ACC1, SSA1, ILV1, CCT5, VPS13, PRO1, TUB3, RPL30, PSE1, RPN1, VMA1, SSB2, MDS3,
GRS1, ILS1, RPN2, RTS3, RPT1, FAB1, SAR1, ECM29, PRS3, ARP2, URA7, TIM50, TSA1, PFK1, CCT8, MAE1, VAC14, HSC82, HLJ1, ILV6, CPA2, YNK1, HSP78, PTK1, ERP3,
SHS1, CCT6, ARC15, TUB1, TUB2, MSN5, SSC1, YDJ1, RPT6, RPC40, RPL11B, RPS0A, SSA2, YKE2, HSP82, SEC21, PSA1, SIT4, PPH21, FAS2, ARC18, SAP155, KAP122, TOM1, AHA1,
ERP5, TDH1, THS1, RVB2, TRM3, ARO1, CCT4, NPR1, REA1, RPS14A, RPT4, EFT1, SYS1, ADE3, RPL18A, SSK1, UTP5, CLU1, UFD4, APA1, MFT1, YEF3, VMA2, RPL1A, FYV8,
CSE1, RPL4A
